microRNA set: Fam206a
Species: Mus musculus
Database: miEAA, miRTarBase mature

microRNAs (8):
- mmu-miR-129-1-3p
- mmu-miR-129-2-3p
- mmu-miR-1896
- mmu-miR-3064-5p
- mmu-miR-3085-3p
- mmu-miR-3110-5p
- mmu-miR-483-5p
- mmu-miR-5125
